H4C14 (Homo sapiens): relations recorded in curated interaction databases (part 2 of 3)

H4C14 interacts with HIRIP3 (BioGRID) [PMID 22863883, 30804502]; HJURP (IntAct/BioGRID) [PMID 19410544, 20080577, 21478274, 33961781]; HLA-A (BIND) [PMID 15688035]; HLTF (BioGRID) [PMID 27248496, 30804502]; HMBOX1 (BioGRID) [PMID 30804502]; HMG20A (BioGRID) [PMID 27248496, 30804502]; HMG20B (BioGRID) [PMID 30804502]; HMGA1 (IntAct/BioGRID) [PMID 30021884, 30804502, 35271311]; HMGA2 (BioGRID) [PMID 36835656]; HMGB1 (IntAct/BioGRID) [PMID 29721183, 30804502]; HMGB2 (BioGRID) [PMID 27248496]; HMGN1 (BIND/BioGRID) [PMID 15345777, 30804502]; HMGN2 (IntAct/BioGRID) [PMID 30021884, 30804502]; HMGN3 (BioGRID) [PMID 30804502]; HMGN4 (BioGRID) [PMID 30804502, 33961781]; HMGN5 (BioGRID) [PMID 30804502, 35271311]; HMGXB4 (BioGRID) [PMID 30804502]; HNRNPA0 (BioGRID) [PMID 27248496, 30804502]; HNRNPA1 (BioGRID) [PMID 30804502]; HNRNPA2B1 (BioGRID) [PMID 27248496, 30804502]; HNRNPA3 (IntAct/BioGRID) [PMID 24502978, 27248496, 30804502]; HNRNPAB (BioGRID) [PMID 27248496, 30804502]; HNRNPC (BioGRID) [PMID 27248496, 30804502]; HNRNPCL2 (IntAct) [PMID 24502978]; HNRNPD (BioGRID) [PMID 26318153, 27248496, 30804502].
H4C14 interacts with HNRNPDL (BioGRID) [PMID 30804502]; HNRNPF (BioGRID) [PMID 30804502]; HNRNPH1 (IntAct/BioGRID) [PMID 24502978, 30804502]; HNRNPH2 (BioGRID) [PMID 30804502]; HNRNPH3 (BioGRID) [PMID 30804502]; HNRNPK (BioGRID) [PMID 30804502]; HNRNPL (BioGRID) [PMID 30804502]; HNRNPM (BioGRID) [PMID 30804502]; HNRNPR (BioGRID) [PMID 30804502, 35831314]; HNRNPU (IntAct/BioGRID) [PMID 24502978, 30804502]; HNRNPUL1 (BioGRID) [PMID 27248496, 30804502]; HNRNPUL2-BSCL2 (BioGRID) [PMID 30804502]; HOMEZ (BioGRID) [PMID 30804502]; HOXA10 (BioGRID) [PMID 30804502]; HOXA11 (BioGRID) [PMID 30804502]; HOXA3 (BioGRID) [PMID 30804502]; HOXC10 (BIND/BioGRID) [PMID 15616580, 30804502]; HOXC11 (BioGRID) [PMID 30804502]; HOXC8 (BIND) [PMID 15616580]; HOXC9 (BioGRID) [PMID 30804502]; HOXD9 (BioGRID) [PMID 30804502]; HP1BP3 (BioGRID) [PMID 30804502]; HPF1 (BioGRID) [PMID 27067600]; HSF1 (BioGRID) [PMID 36339263]; HSP90B1 (BioGRID) [PMID 27248496].
H4C14 interacts with HSPA1A (BioGRID) [PMID 27248496, 30804502]; HSPA1B (BioGRID) [PMID 27248496, 30804502]; HSPA4L (BioGRID) [PMID 27248496]; HSPA5 (BioGRID) [PMID 30804502, 35831314, 36042349]; HSPA6 (BioGRID) [PMID 30804502]; HSPA7 (IntAct/BioGRID) [PMID 27248496, 30021884, 30804502]; HSPA8 (BioGRID) [PMID 27248496, 30804502, 32687490]; HSPA9 (BioGRID) [PMID 30804502]; HSPB1 (BioGRID) [PMID 30804502]; HSPD1 (BioGRID) [PMID 30804502]; HSPH1 (BioGRID) [PMID 22863883, 27248496]; HTATSF1 (BioGRID) [PMID 30804502]; HTT (IntAct) [PMID 32814053]; HULC (BioGRID) [PMID 32572027]; IARS1 (BioGRID) [PMID 27248496]; IFI16 (BioGRID) [PMID 30804502]; IFI6 (BIND) [PMID 15502823]; IFNAR1 (BIND) [PMID 15345777]; IFNGR2 (BIND) [PMID 15345777]; IGFBP3 (BioGRID) [PMID 30725116]; IGFBP6 (BIND) [PMID 15616580]; IGSF3 (IntAct/BioGRID) [PMID 30021884]; IK (BioGRID) [PMID 30804502]; IKBIP (BioGRID) [PMID 30804502]; IL10RB (BIND) [PMID 15345777].
H4C14 interacts with IL12B (IntAct) [PMID 21310195]; IL2 (IntAct) [PMID 23543754]; ILF2 (BioGRID) [PMID 30804502]; ILF3 (BioGRID) [PMID 30804502]; ILVBL (BioGRID) [PMID 30804502]; IMPDH2 (BioGRID) [PMID 34079125]; ING1 (BioGRID) [PMID 30804502]; ING2 (BioGRID) [PMID 30804502]; ING3 (BioGRID) [PMID 30804502]; ING4 (BioGRID) [PMID 30804502]; ING5 (BioGRID) [PMID 30804502]; INIP (BioGRID) [PMID 30804502]; INO80 (IntAct/BioGRID) [PMID 19014934, 27248496, 29643506, 30804502]; INO80B (IntAct) [PMID 29643506]; INO80B-WBP1 (BioGRID) [PMID 30804502]; INO80C (BioGRID) [PMID 30804502]; INO80D (BioGRID) [PMID 30804502]; INO80E (BioGRID) [PMID 30804502]; INTS1 (BioGRID) [PMID 27248496, 30804502]; INTS10 (BioGRID) [PMID 30804502]; INTS11 (BioGRID) [PMID 30804502]; INTS12 (BioGRID) [PMID 30804502]; INTS13 (BioGRID) [PMID 30804502]; INTS14 (BioGRID) [PMID 27248496, 30804502]; INTS2 (BioGRID) [PMID 30804502].
H4C14 interacts with INTS3 (BioGRID) [PMID 30804502]; INTS4 (BioGRID) [PMID 30804502]; INTS5 (BioGRID) [PMID 30804502]; INTS6 (BioGRID) [PMID 30804502]; INTS7 (BioGRID) [PMID 30804502]; INTS9 (BioGRID) [PMID 30804502]; IPO4 (IntAct/BioGRID) [PMID 28514442, 33961781, 35831314]; IPO5 (BioGRID) [PMID 27248496]; IPO8 (BIND) [PMID 15616580]; IPO9 (IntAct) [PMID 24463511]; IQANK1 (IntAct) [PMID 24502978]; ISG20L2 (BioGRID) [PMID 30804502]; ISY1 (BioGRID) [PMID 30804502]; ITFG1 (BioGRID) [PMID 25437307]; ITGA4 (BioGRID) [PMID 22623428]; ITPR3 (BIND/BioGRID) [PMID 15688035, 30804502]; ITSN1 (BIND) [PMID 15345777]; IVL (IntAct) [PMID 26763441]; IWS1 (BioGRID) [PMID 30804502]; JADE1 (BioGRID) [PMID 29382722]; JADE3 (BioGRID) [PMID 30804502]; JAZF1 (BioGRID) [PMID 30804502]; JDP2 (BioGRID) [PMID 30804502]; JMJD1C (BioGRID) [PMID 30804502]; JMJD4 (IntAct) [PMID 24360279].
H4C14 interacts with JMJD6 (BioGRID) [PMID 22863883, 29373688]; JPH2 (IntAct/BioGRID) [PMID 30021884]; JRKL (BioGRID) [PMID 30804502]; JUN (IntAct/BioGRID) [PMID 25609649, 30804502]; JUNB (BioGRID) [PMID 30804502]; JUND (BioGRID) [PMID 30804502]; KANSL1 (BioGRID) [PMID 30804502]; KANSL2 (BioGRID) [PMID 30804502]; KANSL3 (BioGRID) [PMID 30804502]; KARS1 (BioGRID) [PMID 30804502]; KAT14 (BioGRID) [PMID 19103755, 30804502, 30890647]; KAT2A (BioGRID) [PMID 8684459, 14752096, 16096645, 16287840, 18206973, 30804502]; KAT2B (BIND/BioGRID) [PMID 8684459, 10777601, 10891493, 10958685, 11163245, 11818576 and 11 more]; KAT5 (IntAct/BioGRID) [PMID 10966108, 15005629, 16287840, 16844118, 19783983, 20351180 and 8 more]; KAT6A (BioGRID) [PMID 11742995, 17925393, 23431171, 26625199, 30804502, 36180891]; KAT7 (BioGRID) [PMID 15963510, 19393168, 20129055, 26625199, 27248496, 29382722 and 1 more]; KAT8 (BioGRID) [PMID 16227571, 19766566, 23415232, 30804502]; KCNAB1 (BIND) [PMID 15688037]; KCNJ15 (BIND) [PMID 15345777]; KDM1A (BioGRID) [PMID 30804502, 34079125]; KDM1B (BioGRID) [PMID 30804502]; KDM2A (IntAct/BioGRID) [PMID 24981860, 30804502]; KDM2B (BioGRID) [PMID 30804502]; KDM4A (IntAct/BioGRID) [PMID 16415788, 17190600, 22373579]; KDM4B (IntAct) [PMID 22373579].
H4C14 interacts with KDM5A (BioGRID) [PMID 30804502]; KDM6A (BioGRID) [PMID 30804502]; KHDRBS1 (BioGRID) [PMID 30804502]; KIF11 (BioGRID) [PMID 27248496]; KIF14 (BioGRID) [PMID 31586073]; KIF18B (BioGRID) [PMID 27248496, 30804502]; KIF20A (BioGRID) [PMID 30804502, 31586073]; KIF22 (BioGRID) [PMID 30804502]; KIF23 (BioGRID) [PMID 30804502, 31586073]; KIF2C (BioGRID) [PMID 30804502]; KIF3A (IntAct) [PMID 30021884]; KIF4A (BioGRID) [PMID 27248496, 30804502]; KLF13 (BioGRID) [PMID 30804502]; KLF16 (BioGRID) [PMID 30804502]; KLF4 (BioGRID) [PMID 30804502]; KLF5 (BioGRID) [PMID 30804502]; KLHL20 (BioGRID) [PMID 33961781]; KMT2A (BioGRID) [PMID 16878130, 20452361, 27248496, 30804502]; KMT2B (BioGRID) [PMID 30804502]; KMT2C (BioGRID) [PMID 30604749, 30804502, 31127101]; KMT2D (BioGRID) [PMID 30604749, 30804502, 31127101]; KMT5A (IntAct/BioGRID) [PMID 12121615, 15933069, 15933070, 15964846, 18418072, 18512960 and 3 more]; KMT5B (BioGRID) [PMID 15145825]; KMT5C (BioGRID) [PMID 15145825]; KNOP1 (BioGRID) [PMID 30804502].
H4C14 interacts with KPNA2 (BioGRID) [PMID 30804502]; KPNA4 (IntAct) [PMID 22810585]; KPNA5 (IntAct) [PMID 22810585]; KPNB1 (BioGRID) [PMID 30804502]; KRR1 (BioGRID) [PMID 33961781]; KRT17 (BioGRID) [PMID 29859926]; KRT18 (BioGRID) [PMID 27248496, 30804502]; KRT19 (BioGRID) [PMID 27248496]; KRT6B (BIND) [PMID 15616580]; KRT8 (BIND/BioGRID) [PMID 15616580, 27248496]; KRTAP6-3 (BIND) [PMID 15345777]; KTN1 (BioGRID) [PMID 30804502]; L3MBTL1 (IntAct/BioGRID) [PMID 16415788, 17540172, 18026117]; L3MBTL2 (BioGRID) [PMID 20385135, 21596310, 24369422, 30804502]; L3MBTL3 (BioGRID) [PMID 30804502]; LAMA4 (BIND) [PMID 15688035]; LARP1B (IntAct/BioGRID) [PMID 30021884]; LARP7 (BioGRID) [PMID 26725010, 29845934]; LARS1 (BioGRID) [PMID 27248496]; LAS1L (BioGRID) [PMID 30804502]; LATS1 (BioGRID) [PMID 35941108]; LBR (BioGRID) [PMID 22052904, 30804502]; LCA5L (BIND) [PMID 15345777]; LCOR (BioGRID) [PMID 30804502]; LDLR (BioGRID) [PMID 30804502].
H4C14 interacts with LEMD2 (BioGRID) [PMID 30804502]; LEMD3 (BioGRID) [PMID 30804502]; LEO1 (BioGRID) [PMID 30804502]; LGALS9 (BioGRID) [PMID 31995728]; LIG3 (BioGRID) [PMID 27248496, 30804502]; LIN37 (IntAct/BioGRID) [PMID 17531812, 30804502]; LIN52 (BioGRID) [PMID 30804502]; LIN54 (IntAct/BioGRID) [PMID 17531812, 30804502]; LIN9 (BioGRID) [PMID 30804502]; LINC00479 (BIND) [PMID 15345777]; LLPH (BioGRID) [PMID 30804502]; LMNA (BioGRID) [PMID 25948554, 27248496, 30419336, 30804502]; LMNB1 (BioGRID) [PMID 30804502, 35271311]; LMNB2 (BioGRID) [PMID 30804502]; LMO3 (IntAct) [PMID 32814053]; LMO7 (BioGRID) [PMID 30804502]; LOXL2 (BioGRID) [PMID 31409639]; LRBA (BIND) [PMID 15616580]; LRIF1 (BioGRID) [PMID 30804502]; LRPPRC (IntAct/BioGRID) [PMID 24502978, 27248496]; LRRC59 (BioGRID) [PMID 30804502]; LRRK2 (IntAct) [PMID 31046837]; LRWD1 (BioGRID) [PMID 20850016, 27248496, 30804502]; LSM2 (BioGRID) [PMID 30804502]; LSM3 (BioGRID) [PMID 30804502].
H4C14 interacts with LSM4 (BioGRID) [PMID 30804502]; LSM5 (BioGRID) [PMID 30804502]; LSM6 (BioGRID) [PMID 30804502]; LSM7 (BioGRID) [PMID 30804502]; LTF (BIND) [PMID 15688037]; LUC7L (BioGRID) [PMID 30804502]; LUC7L2 (BioGRID) [PMID 30804502]; LUC7L3 (BioGRID) [PMID 30804502]; LUZP4 (BioGRID) [PMID 25662211]; LYAR (BioGRID) [PMID 30804502]; MACO1 (BioGRID) [PMID 30804502]; MACROH2A1 (BIND/IntAct/BioGRID) [PMID 16107708, 24502978, 25417162, 27248496, 33961781]; MACROH2A2 (BioGRID) [PMID 33961781]; MAFF (BioGRID) [PMID 30804502]; MAFG (BioGRID) [PMID 30804502]; MAFK (BioGRID) [PMID 30804502]; MAGOH (IntAct/BioGRID) [PMID 23084401]; MAGOHB (BioGRID) [PMID 30804502]; MAGT1 (BioGRID) [PMID 30804502]; MALAT1 (BioGRID) [PMID 28973437]; MANF (BIND) [PMID 15688037]; MAP1B (BioGRID) [PMID 27248496]; MAP3K1 (IntAct) [PMID 14743216]; MAP3K3 (IntAct) [PMID 14743216]; MAP3K7 (BIND/IntAct) [PMID 14743216, 15688035].
H4C14 interacts with MAP4K4 (BioGRID) [PMID 35271311]; MAP7 (BioGRID) [PMID 30804502]; MAP7D1 (BioGRID) [PMID 30804502]; MAP7D3 (BioGRID) [PMID 30804502]; MAPK1 (BioGRID) [PMID 19847302]; MAPK3 (BioGRID) [PMID 19847302]; MAPKAPK3 (BIND) [PMID 15688037]; MAPT (IntAct) [PMID 35063084]; MARS1 (BIND) [PMID 15616580]; MATR3 (BioGRID) [PMID 30804502]; MAU2 (BioGRID) [PMID 30804502]; MAX (BioGRID) [PMID 30804502]; MAZ (BioGRID) [PMID 30804502]; MBD1 (BioGRID) [PMID 30804502]; MBD2 (BioGRID) [PMID 30804502]; MBD3 (BioGRID) [PMID 30804502]; MBD4 (BioGRID) [PMID 30804502]; MBD5 (BioGRID) [PMID 36180891]; MBD6 (BioGRID) [PMID 36180891]; MBIP (BioGRID) [PMID 30804502]; MBTD1 (IntAct/BioGRID) [PMID 27153538, 30804502]; MCCC1 (BioGRID) [PMID 30804502]; MCCC2 (BioGRID) [PMID 30804502]; MCM10 (BioGRID) [PMID 35271311]; MCM2 (IntAct/DIP/BioGRID) [PMID 19862764, 25963833, 26167883, 27248496, 28514442, 33961781].
H4C14 interacts with MCM3 (IntAct/BioGRID) [PMID 19862764]; MCM4 (IntAct/BioGRID) [PMID 19862764, 27248496, 28514442, 33961781]; MCM5 (IntAct/BioGRID) [PMID 19862764, 25963833]; MCM6 (IntAct/BioGRID) [PMID 19862764, 27248496, 28514442, 33961781]; MCM7 (IntAct/BioGRID) [PMID 19862764, 27248496, 28514442, 33961781]; MCPH1 (BioGRID) [PMID 30804502]; MCRS1 (BioGRID) [PMID 30804502]; MDC1 (BioGRID) [PMID 27248496, 30804502]; MDFI (BIND) [PMID 15688035]; MDM2 (BIND) [PMID 15546622, 15616580]; MDN1 (BioGRID) [PMID 27248496, 30804502]; ME1 (BIND) [PMID 15688035]; MEAF6 (BioGRID) [PMID 30804502]; MECOM (BioGRID) [PMID 23858473, 30804502]; MECP2 (BioGRID) [PMID 21278419, 30804502]; MED1 (BioGRID) [PMID 27248496, 30804502]; MED10 (BioGRID) [PMID 30804502]; MED13 (BIND) [PMID 15616580]; MED17 (BioGRID) [PMID 30804502]; MED29 (BioGRID) [PMID 30804502]; MED4 (BioGRID) [PMID 30804502]; MED6 (BioGRID) [PMID 30804502]; MED9 (BioGRID) [PMID 30804502]; MEN1 (BioGRID) [PMID 14992727, 30804502]; MEPCE (BioGRID) [PMID 29845934].
H4C14 interacts with METAP2 (BIND) [PMID 15616580]; METTL1 (DIP) [PMID 26751069]; METTL14 (IntAct/BioGRID) [PMID 29507755]; METTL3 (IntAct/BioGRID) [PMID 29507755]; MFAP1 (BioGRID) [PMID 30804502]; MGA (BioGRID) [PMID 30804502]; MGMT (BIND/BioGRID) [PMID 15765097, 16226712]; MICALL2 (BioGRID) [PMID 36307841]; MIDEAS (BioGRID) [PMID 30804502]; MIER1 (BioGRID) [PMID 30804502]; MIF (BioGRID) [PMID 27248496]; MIS18A (BIND) [PMID 15345777]; MISP (BioGRID) [PMID 30804502]; MITF (BioGRID) [PMID 30804502]; MKI67 (BioGRID) [PMID 30804502]; MKRN2 (BIND) [PMID 15688037]; MLH1 (BIND) [PMID 15688037]; MLLT1 (BioGRID) [PMID 25921070, 30804502]; MLX (BioGRID) [PMID 30804502]; MLXIP (BioGRID) [PMID 30804502]; MLXIPL (BioGRID) [PMID 30804502]; MME (BIND) [PMID 15688037]; MMS22L (IntAct/BioGRID) [PMID 28514442, 33961781]; MNT (BioGRID) [PMID 30804502]; MOGS (BioGRID) [PMID 30804502].
H4C14 interacts with MORF4L1 (BioGRID) [PMID 30804502]; MORF4L2 (BioGRID) [PMID 30804502]; MPG (BioGRID) [PMID 30804502]; MPHOSPH8 (BioGRID) [PMID 30804502, 35831314]; MRE11 (BioGRID) [PMID 27248496, 30804502, 32966758]; MRGBP (BioGRID) [PMID 30804502]; MRPS14 (BioGRID) [PMID 33961781]; MSANTD3 (BioGRID) [PMID 30804502]; MSH2 (BioGRID) [PMID 30804502]; MSH3 (BioGRID) [PMID 27248496, 30804502]; MSL1 (BioGRID) [PMID 30804502]; MSL2 (BioGRID) [PMID 21726816, 30804502]; MSL3 (BioGRID) [PMID 16227571, 20943666, 30804502]; MTA1 (IntAct/BioGRID) [PMID 26028330, 30804502]; MTA2 (IntAct/BioGRID) [PMID 21983900, 27248496, 30804502]; MTDH (BioGRID) [PMID 30804502]; MTF1 (BioGRID) [PMID 28416769]; MTF2 (BioGRID) [PMID 30804502]; MTNAP1 (BioGRID) [PMID 30804502]; MTO1 (BIND) [PMID 15688035]; MTREX (BioGRID) [PMID 30804502]; MTUS1 (BIND) [PMID 15765097]; MUS81 (BioGRID) [PMID 30804502]; MVP (BioGRID) [PMID 33961781]; MXD4 (BioGRID) [PMID 30804502].
H4C14 interacts with MXI1 (BioGRID) [PMID 30804502]; MYB (BioGRID) [PMID 29954426]; MYBBP1A (BioGRID) [PMID 27248496, 30804502]; MYBL2 (BioGRID) [PMID 30804502]; MYC (BIND/IntAct/BioGRID) [PMID 15765097, 23079660, 29467282, 30804502, 35013218, 36424410]; MYCN (BioGRID) [PMID 35013218]; MYH10 (BioGRID) [PMID 27248496]; MYH8 (IntAct/BioGRID) [PMID 28514442]; MYH9 (BioGRID) [PMID 30804502]; MYL6 (BioGRID) [PMID 30804502]; MYLK (BIND) [PMID 15765097]; MYLK2 (IntAct/BioGRID) [PMID 31980649]; MYO1E (BioGRID) [PMID 35271311]; MYPOP (BioGRID) [PMID 30804502]; NAA40 (IntAct/DIP/BioGRID) [PMID 25619998, 30804502, 33916271]; NAB2 (BIND) [PMID 15616580]; NAIF1 (BioGRID) [PMID 30804502]; NAP1L1 (IntAct/BioGRID) [PMID 24463511, 24502978, 27248496, 30902546]; NAP1L4 (BioGRID) [PMID 9325046, 27248496]; NAPSA (BioGRID) [PMID 30804502]; NASP (IntAct/BioGRID) [PMID 19862764, 20167597, 28514442, 29104064, 33961781, 34786730 and 1 more]; NAT10 (BioGRID) [PMID 30804502]; NBN (BioGRID) [PMID 30804502]; NCAM2 (BIND) [PMID 15345777]; NCAPD3 (BioGRID) [PMID 30804502].
H4C14 interacts with NCAPH (BioGRID) [PMID 27248496]; NCAPH2 (BioGRID) [PMID 30804502]; NCBP2 (IntAct/BioGRID) [PMID 30804502, 32960270]; NCBP2AS2 (BioGRID) [PMID 30804502]; NCBP3 (IntAct/BioGRID) [PMID 32960270, 34079125]; NCK1 (BioGRID) [PMID 35271311]; NCL (BioGRID) [PMID 30804502, 35831314]; NCLN (BioGRID) [PMID 30804502]; NCOA2 (BioGRID) [PMID 14747462]; NCOA3 (BioGRID) [PMID 11163245, 14747462]; NCOA4 (BIND) [PMID 15870692]; NCOA5 (BioGRID) [PMID 30804502]; NCOA6 (BioGRID) [PMID 30804502]; NCOR1 (BioGRID) [PMID 15832170, 30804502]; NCOR2 (BIND/BioGRID) [PMID 12840002, 15616580, 15832170, 30804502]; NDC1 (BioGRID) [PMID 30804502]; NDN (BioGRID) [PMID 32529326]; NDUFA5 (BioGRID) [PMID 30804502]; NDUFB10 (BioGRID) [PMID 30804502]; NDUFS6 (BioGRID) [PMID 30804502]; NDUFS8 (BioGRID) [PMID 30804502]; NEB (IntAct/BioGRID) [PMID 30021884]; NECAP1 (BioGRID) [PMID 35271311]; NEK1 (BIND) [PMID 15616580]; NEK2 (BioGRID) [PMID 29863498].
H4C14 interacts with NEMP1 (BioGRID) [PMID 30804502]; NFE2L2 (BioGRID) [PMID 30804502]; NFIA (BioGRID) [PMID 30804502]; NFIB (BioGRID) [PMID 30804502]; NFIC (BioGRID) [PMID 30804502]; NFIL3 (BioGRID) [PMID 30804502]; NFIX (BioGRID) [PMID 30804502]; NFKB1 (IntAct) [PMID 25609649]; NFKBIL1 (BioGRID) [PMID 30804502]; NFRKB (BioGRID) [PMID 30804502]; NFX1 (BioGRID) [PMID 17267499]; NFXL1 (BioGRID) [PMID 30804502]; NGDN (BioGRID) [PMID 30804502]; NHP2 (BioGRID) [PMID 30804502]; NIFK (BioGRID) [PMID 30804502]; NINL (BioGRID) [PMID 28718761]; NIP7 (BioGRID) [PMID 30804502]; NIPBL (BioGRID) [PMID 30804502]; NKRF (BioGRID) [PMID 30804502]; NKTR (BioGRID) [PMID 30804502]; NKX2-1 (BioGRID) [PMID 28192407]; NLGN1 (IntAct) [PMID 24502978]; NME2 (BioGRID) [PMID 27248496]; NOC2L (BioGRID) [PMID 16322561, 30804502]; NOL10 (BioGRID) [PMID 30804502].
H4C14 interacts with NOL11 (BioGRID) [PMID 30804502]; NOL7 (BioGRID) [PMID 30804502]; NOL8 (BioGRID) [PMID 30804502]; NOL9 (BioGRID) [PMID 30804502]; NOLC1 (IntAct/BioGRID) [PMID 24502978, 30804502]; NOM1 (BioGRID) [PMID 30804502]; NONO (BioGRID) [PMID 30804502]; NOP10 (BioGRID) [PMID 30804502]; NOP16 (BioGRID) [PMID 30804502]; NOP2 (BioGRID) [PMID 30804502]; NOP56 (BioGRID) [PMID 27248496, 30804502]; NOP58 (BioGRID) [PMID 27248496, 30804502]; NOP9 (BioGRID) [PMID 30804502]; NPAT (IntAct/BioGRID) [PMID 28514442, 33961781]; NPM1 (IntAct/BioGRID) [PMID 16107701, 19862764, 20080577, 24502978, 29104064, 30804502 and 2 more]; NPM3 (BioGRID) [PMID 30804502]; NR2C2 (BioGRID) [PMID 30463901, 30804502]; NR2F1 (BioGRID) [PMID 30804502]; NR3C1 (BioGRID) [PMID 35124280]; NR4A1 (BioGRID) [PMID 30804502]; NRIP1 (BIND) [PMID 15345777]; NSD1 (BioGRID) [PMID 21806967, 24412544, 25494638, 30804502]; NSD2 (BioGRID) [PMID 25494638, 30804502, 31248990]; NSD3 (BioGRID) [PMID 25494638, 30804502]; NSUN5P2 (IntAct) [PMID 24502978].
H4C14 interacts with NTHL1 (BioGRID) [PMID 30804502]; NTRK1 (BIND/BioGRID) [PMID 15870692, 25921289]; NTS (BIND) [PMID 15616580]; NUCKS1 (BioGRID) [PMID 35271311]; NUDCD2 (BioGRID) [PMID 32665550]; NUDT21 (BioGRID) [PMID 30804502]; NUMA1 (BioGRID) [PMID 27248496, 30804502, 35271311]; NUP107 (BioGRID) [PMID 30804502]; NUP133 (BioGRID) [PMID 30804502]; NUP153 (BioGRID) [PMID 27248496, 30804502]; NUP188 (BioGRID) [PMID 30804502]; NUP205 (IntAct) [PMID 24502978]; NUP214 (BioGRID) [PMID 30804502]; NUP43 (BioGRID) [PMID 30804502, 37689310]; NUP50 (BioGRID) [PMID 30804502]; NUP62 (BioGRID) [PMID 30804502]; NUP88 (BioGRID) [PMID 30804502]; NUP93 (BioGRID) [PMID 30804502]; NUP98 (BioGRID) [PMID 30804502]; NUPR1 (BioGRID) [PMID 32780723]; NUSAP1 (BioGRID) [PMID 30804502]; NXF1 (BioGRID) [PMID 30804502]; OBSL1 (BioGRID) [PMID 24711643]; OGT (BioGRID) [PMID 30804502]; ONECUT2 (BioGRID) [PMID 30804502].
H4C14 interacts with ORC1 (IntAct/BioGRID) [PMID 22398447, 30804502, 31160578, 34581668]; ORC2 (BioGRID) [PMID 20850016, 30804502]; ORC3 (BioGRID) [PMID 20850016, 27248496, 30804502]; ORC4 (BioGRID) [PMID 20850016]; ORC5 (BioGRID) [PMID 20850016, 30804502]; OSBP (BioGRID) [PMID 22863883]; OSBPL3 (BioGRID) [PMID 30804502]; OSTM1 (BIND) [PMID 15688035]; OTX1 (BioGRID) [PMID 30804502]; OVOL2 (BioGRID) [PMID 35896951]; PABPC1 (BioGRID) [PMID 35831314]; PABPC4 (BioGRID) [PMID 27248496]; PABPN1 (BioGRID) [PMID 30804502]; PADI4 (BIND) [PMID 15345777]; PAF1 (BioGRID) [PMID 30804502]; PAGE5 (BioGRID) [PMID 33961781]; PAGR1 (BioGRID) [PMID 30804502]; PAK1 (BIND/BioGRID) [PMID 15864311]; PAK2 (BioGRID) [PMID 21724829]; PALB2 (BioGRID) [PMID 30804502, 32041954]; PAM16 (BioGRID) [PMID 30804502]; PAN2 (BioGRID) [PMID 23398456]; PARP1 (IntAct/BioGRID) [PMID 19470756, 20525793, 24463511, 27248496, 30804502, 33961781 and 2 more]; PARP10 (BIND/BioGRID) [PMID 15674325]; PARP2 (BioGRID) [PMID 27248496, 30804502, 33961781].
H4C14 interacts with PATZ1 (BioGRID) [PMID 30804502]; PAX6 (BioGRID) [PMID 30804502]; PAXBP1 (BIND/BioGRID) [PMID 15345777, 30804502]; PAXIP1 (BioGRID) [PMID 30804502]; PBK (BIND) [PMID 15765097]; PBRM1 (BioGRID) [PMID 20368734, 27248496, 30804502]; PC (BioGRID) [PMID 30804502]; PCBP1 (BioGRID) [PMID 30804502]; PCBP2 (BioGRID) [PMID 30804502]; PCCA (BioGRID) [PMID 30804502]; PCGF1 (BioGRID) [PMID 30804502]; PCGF6 (BioGRID) [PMID 30804502]; PCNA (DIP/BioGRID) [PMID 26751069, 27248496]; PDCD11 (BioGRID) [PMID 30804502]; PDE10A (BIND) [PMID 15688035]; PDGFC (BIND) [PMID 15616580]; PDS5A (BioGRID) [PMID 27248496, 30804502]; PDS5B (BioGRID) [PMID 27248496]; PELP1 (BioGRID) [PMID 15456770, 30804502]; PENK (BIND) [PMID 15765097]; PES1 (BioGRID) [PMID 27248496]; PEX11B (BioGRID) [PMID 30804502]; PFDN5 (BIND) [PMID 15616580]; PGAM5 (BioGRID) [PMID 30804502]; PGR (BIND) [PMID 15019994].
H4C14 interacts with PHB1 (BioGRID) [PMID 27025967, 30804502]; PHC2 (BioGRID) [PMID 30804502]; PHC3 (BioGRID) [PMID 30804502]; PHF1 (BioGRID) [PMID 29846670]; PHF12 (BioGRID) [PMID 30804502]; PHF14 (BioGRID) [PMID 27248496, 30804502]; PHF2 (BioGRID) [PMID 30804502]; PHF20 (IntAct/BioGRID) [PMID 16415788, 22449972, 30804502]; PHF20L1 (IntAct) [PMID 16415788]; PHF21A (BioGRID) [PMID 30804502]; PHF3 (BioGRID) [PMID 30804502]; PHF5A (BioGRID) [PMID 30804502]; PHF6 (BioGRID) [PMID 27248496]; PHF8 (BioGRID) [PMID 20622853, 30804502]; PHGDH (BioGRID) [PMID 36147463]; PHIP (BioGRID) [PMID 29089422]; PHRF1 (BioGRID) [PMID 30804502]; PIGR (BioGRID) [PMID 34638806]; PIH1D1 (BioGRID) [PMID 28515276]; PINK1 (BioGRID) [PMID 31300519]; PITX1 (BioGRID) [PMID 30804502]; PKD2 (BIND) [PMID 15616580]; PKP3 (BioGRID) [PMID 30804502]; PLEKHA4 (BioGRID) [PMID 31091453]; PLRG1 (BioGRID) [PMID 27248496, 30804502].
H4C14 interacts with PML (BioGRID) [PMID 17239008]; PNISR (BioGRID) [PMID 30804502]; PNKP (BioGRID) [PMID 27248496, 30804502]; PNN (BioGRID) [PMID 30804502]; POGZ (BioGRID) [PMID 27248496, 30804502]; POLA1 (BioGRID) [PMID 30104407]; POLB (BioGRID) [PMID 30804502]; POLDIP3 (BioGRID) [PMID 27248496, 30804502]; POLE3 (BioGRID) [PMID 30804502]; POLR1A (BioGRID) [PMID 27248496]; POLR1C (BioGRID) [PMID 30804502]; POLR1E (BioGRID) [PMID 30804502]; POLR1G (BioGRID) [PMID 30804502]; POLR2A (BioGRID) [PMID 30804502, 35831314]; POLR2B (BioGRID) [PMID 30804502]; POLR2C (BioGRID) [PMID 30804502]; POLR2D (BioGRID) [PMID 30804502, 35271311]; POLR2E (BioGRID) [PMID 30804502]; POLR2F (BioGRID) [PMID 30804502]; POLR2H (BioGRID) [PMID 30804502]; POLR2I (BioGRID) [PMID 30804502]; POLR2K (BioGRID) [PMID 30804502]; POLR2L (BioGRID) [PMID 30804502]; POLR3E (BioGRID) [PMID 30804502]; POM121C (BioGRID) [PMID 30804502].
H4C14 interacts with POP1 (BioGRID) [PMID 27248496, 30804502]; POPDC2 (BIND) [PMID 15688037]; POT1 (BioGRID) [PMID 30804502]; PPAN (BioGRID) [PMID 27248496]; PPHLN1 (BioGRID) [PMID 30804502]; PPIG (BioGRID) [PMID 30804502]; PPIH (BioGRID) [PMID 30804502]; PPIL4 (IntAct) [PMID 30021884]; PPM1G (BioGRID) [PMID 22863883]; PPM1H (IntAct) [PMID 31663853]; PPP1CA (BioGRID) [PMID 30804502]; PPP1CB (BioGRID) [PMID 27248496, 30804502]; PPP1CC (BioGRID) [PMID 30344098, 30804502]; PPP1R10 (BioGRID) [PMID 30804502]; PPP2R1A (BioGRID) [PMID 27248496, 30804502]; PPTC7 (BioGRID) [PMID 33961781]; PQBP1 (BioGRID) [PMID 30804502]; PRAME (IntAct/BioGRID) [PMID 23460923]; PRC1 (BioGRID) [PMID 30804502, 31586073]; PRDM11 (BioGRID) [PMID 30804502]; PRDM13 (IntAct/BioGRID) [PMID 24981860]; PRDM2 (BIND/BioGRID) [PMID 15765097, 30804502]; PRDX3 (BioGRID) [PMID 27248496]; PREB (BioGRID) [PMID 30804502]; PRICKLE4 (BIND) [PMID 15688035].
H4C14 interacts with PRKAB2 (IntAct) [PMID 24625528]; PRKACB (BioGRID) [PMID 34244791]; PRKAR2A (BioGRID) [PMID 27248496]; PRKCA (IntAct) [PMID 32814053]; PRKCB (IntAct/BioGRID) [PMID 31980649]; PRKDC (IntAct/BioGRID) [PMID 24463511, 24502978, 27248496, 30804502]; PRKN (BioGRID) [PMID 24244333, 32929329, 35256949, 35509820]; PRMT1 (IntAct/DIP/BioGRID) [PMID 11387442, 12704081, 15911693, 17043108, 17264152, 17426288 and 5 more]; PRMT3 (BioGRID) [PMID 22863883]; PRMT5 (IntAct/DIP/BioGRID) [PMID 14559996, 15485929, 15670829, 18404153, 20951943, 23071334 and 4 more]; PRMT6 (BioGRID) [PMID 18079182, 23349634]; PRMT7 (BioGRID) [PMID 17048991]; PRMT8 (BioGRID) [PMID 16051612, 17925405]; PRP4K (BioGRID) [PMID 27248496, 30804502]; PRPF19 (BioGRID) [PMID 30804502]; PRPF3 (BioGRID) [PMID 27248496, 30804502]; PRPF31 (BioGRID) [PMID 27248496, 30804502]; PRPF38A (BioGRID) [PMID 30804502]; PRPF4 (BioGRID) [PMID 30804502]; PRPF40A (BioGRID) [PMID 30804502]; PRPF6 (BioGRID) [PMID 27248496, 30804502]; PRPF8 (BioGRID) [PMID 28515276, 30804502]; PRR12 (BioGRID) [PMID 30804502]; PRSS21 (BioGRID) [PMID 30804502]; PSCA (BIND) [PMID 15765097].
H4C14 interacts with PSIP1 (BioGRID) [PMID 30804502]; PSME4 (IntAct/BioGRID) [PMID 23706739, 32447347]; PSMG1 (BIND) [PMID 15345777]; PTBP1 (BioGRID) [PMID 30804502]; PTCD3 (BioGRID) [PMID 35831314]; PTPN13 (BIND) [PMID 15616580]; PTPN6 (BioGRID) [PMID 35938192]; PTPRF (IntAct/BioGRID) [PMID 30021884]; PTPRG (BIND) [PMID 15688037]; PTRH2 (BioGRID) [PMID 30804502]; PURA (BioGRID) [PMID 27248496]; PURB (BioGRID) [PMID 27248496]; PVT1 (BIND) [PMID 15765097]; PWP2 (IntAct) [PMID 24502978]; PWWP2A (BioGRID) [PMID 30804502]; PXK (BIND) [PMID 15688037]; PXN (BIND) [PMID 15163412]; PYHIN1 (IntAct/BioGRID) [PMID 25665578]; QARS1 (BioGRID) [PMID 27248496]; QSER1 (BioGRID) [PMID 30804502]; RAB1A (IntAct) [PMID 24502978]; RAB3B (BioGRID) [PMID 34079125]; RABL3 (BioGRID) [PMID 30804502]; RACGAP1 (BioGRID) [PMID 27248496, 30804502]; RACK1 (BioGRID) [PMID 20410295].
H4C14 interacts with RAD18 (BioGRID) [PMID 30804502, 31076518]; RAD21 (BioGRID) [PMID 22145905, 27248496, 30804502]; RAD23A (BioGRID) [PMID 32209475]; RAD23B (BioGRID) [PMID 27248496, 30804502]; RAD50 (BioGRID) [PMID 30804502]; RAD51B (BIND/IntAct) [PMID 14595808]; RAE1 (BioGRID) [PMID 30804502]; RAG1 (BioGRID) [PMID 20122409]; RAI1 (BioGRID) [PMID 27248496, 30804502]; RALBP1 (IntAct/BioGRID) [PMID 31980649]; RALY (IntAct/BioGRID) [PMID 24502978, 30804502]; RALYL (IntAct) [PMID 24502978]; RAN (IntAct/BioGRID) [PMID 30021884, 30804502]; RANBP2 (BioGRID) [PMID 27248496, 30804502]; RANGAP1 (BioGRID) [PMID 27248496, 30804502]; RAPGEF2 (BioGRID) [PMID 25332235]; RARA (BioGRID) [PMID 16107701, 20080577, 29104064, 30804502, 34079125, 35831314]; RARB (BIND) [PMID 15688037]; RASAL1 (BIND) [PMID 15616580]; RAVER1 (BioGRID) [PMID 30804502]; RB1 (IntAct/BioGRID) [PMID 19249677]; RBBP4 (BIND/IntAct/BioGRID) [PMID 8858152, 9427644, 12628926, 19862764, 23178455, 24920672 and 7 more]; RBBP5 (BioGRID) [PMID 27248496, 30804502]; RBBP6 (BioGRID) [PMID 30804502]; RBBP7 (IntAct/DIP/BioGRID) [PMID 9427644, 18571423, 19862764, 20953179, 28514442, 29104064 and 2 more].
H4C14 interacts with RBBP8 (BioGRID) [PMID 31636387]; RBFOX2 (BioGRID) [PMID 30804502]; RBM10 (BioGRID) [PMID 27248496, 30804502]; RBM14 (BioGRID) [PMID 30804502]; RBM15 (BioGRID) [PMID 30804502]; RBM15B (BioGRID) [PMID 30804502]; RBM17 (BioGRID) [PMID 30804502]; RBM22 (BioGRID) [PMID 30804502]; RBM25 (BioGRID) [PMID 30804502]; RBM27 (BioGRID) [PMID 30804502]; RBM28 (BioGRID) [PMID 30804502]; RBM3 (BioGRID) [PMID 30804502]; RBM39 (BioGRID) [PMID 28302793, 30804502]; RBM4 (BioGRID) [PMID 30804502]; RBM42 (BioGRID) [PMID 30804502]; RBM45 (IntAct/BioGRID) [PMID 26979993]; RBM5 (BioGRID) [PMID 30804502]; RBM7 (BioGRID) [PMID 30804502]; RBM8A (BioGRID) [PMID 30804502]; RBMS3 (BIND) [PMID 15688037]; RBMX (BioGRID) [PMID 30804502]; RBMX2 (BioGRID) [PMID 30804502]; RBPJ (BioGRID) [PMID 30804502]; RBSN (BIND) [PMID 15688037]; RBX1 (BioGRID) [PMID 22863883, 30349055, 30804502].
H4C14 interacts with RC3H1 (BioGRID) [PMID 30209976]; RC3H2 (BioGRID) [PMID 30209976]; RCC1 (IntAct/BioGRID) [PMID 20347844, 30021884, 30804502]; RCC2 (BioGRID) [PMID 30804502]; RCHY1 (BioGRID) [PMID 34091597]; RCOR1 (BioGRID) [PMID 30804502]; RCOR3 (BioGRID) [PMID 30804502]; RECQL4 (BioGRID) [PMID 29229926]; RECQL5 (BioGRID) [PMID 30804502]; REEP4 (BioGRID) [PMID 30804502]; REEP5 (BioGRID) [PMID 34079125]; REST (BioGRID) [PMID 27976729, 30804502]; RFC1 (BIND/BioGRID) [PMID 15616580, 27248496, 30804502]; RFC2 (BioGRID) [PMID 27248496, 30804502]; RFC3 (BioGRID) [PMID 27248496, 30804502]; RFC4 (BioGRID) [PMID 27248496, 30804502]; RFC5 (BioGRID) [PMID 27248496, 30804502]; RFWD3 (BioGRID) [PMID 30804502]; RFX5 (BioGRID) [PMID 30804502]; RFX7 (BioGRID) [PMID 30804502]; RFXANK (BioGRID) [PMID 30804502]; RFXAP (BioGRID) [PMID 30804502]; RGPD3 (BioGRID) [PMID 30804502]; RIC1 (IntAct) [PMID 24502978]; RIF1 (BioGRID) [PMID 27248496, 30804502].